long-chain fatty acid import into peroxisome
Drosophila melanogaster, Gene Ontology annotations

The directed movement of a long-chain fatty acid into a peroxisome. A long-chain fatty acid has an aliphatic tail containing 13 to 22 carbons.

Identifier: GO:0015910
Synonyms: peroxisomal long-chain fatty acid import; peroxisomal long-chain fatty acid uptake
Parent terms: is a long-chain fatty acid transport; is a peroxisomal membrane transport; is a intracellular lipid transport; is a fatty acid transmembrane transport
Aspect: biological process
Evidence codes: IBA biological aspect of ancestor; ISS sequence or structural similarity

Genes annotated directly (2):
- Abcd1 (ATP binding cassette subfamily D member 1): involved in, ISS; IBA
- Abcd3 (ATP binding cassette subfamily D member 3): involved in, IBA
